Organism: Homo sapiens
Source: Harmonizome dataset COMPARTMENTS Text-mining Protein Localization Evidence Scores 2025
Set type: cellular component
Association: protein-cellular component associations from automated text-mining of biomedical literature
Measurement: association by text-mining

Genes (1000):
CAV1, CAV3, CAVIN1, CAV2, FLOT1, FLOT2, NANOS3, SRC, CD63, CD81, TSG101, STOM, CD9, CAVIN3, CAVIN2, AKT1, DNM2, FBF1, EGFR, CAVIN4, EHD2, CD82, ARF6, RHOA, RAB5A,
MFSD2A, EGF, PIK3CG, TFRC, INS, PIK3CB, PIK3CA, CLTC, HSP90AA1, HSP90AB1, CLTCL1, PACSIN2, EHD3, EPS15, TGFB1, SCARB1, EEA1, CDH5, CDC42, RAB11A, INSR, MAPK3, CALM3, AGXT, PLVAP,
ICAM1, TNF, CALML4, CALML6, CALML5, FYN, CALML3, HSPA4, FN1, DNAH8, IL6, KDR, GOLPH3, GAPDH, CLDN5, SDCBP, CTNNB1, CD44, PECAM1, IL1B, ESR1, ADRB2, APOE, OCLN, ERBB2,
PDCD6IP, ANXA2, MYH14, TJP1, PXDNL, PRKACG, KNG1, PRKACB, LAMP1, NANOS1, SCARB2, VCAM1, CD36, EDN1, PIK3C3, TP53, HRAS, ARRB2, MMP9, MTOR, ARRB1, SLC2A4, STAT3, RAB27A, TLR4,
CCL2, TRPC1, FZR1, HSPA8, TRPV4, RYR2, SMPD2, ARHGAP26, LDLR, BIN1, CASP3, DYSF, FLNA, APP, HIF1A, ESR2, PRKCA, ABCA1, CSK, SMPD1, IFNG, CANX, SMPD3, GNAQ, ANXA8L1,
PTEN, GPC1, IGF1, CDH17, CD4, IGF1R, MMP14, CXCL8, VPS4A, MYC, CYBB, SHC1, AMPH, MMP2, RAB4A, CD59, SMAD2, CACNA1C, SRI, TGFBR1, RYR1, RAB35, CBL, ANXA5, EZR,
DNM1, GRB2, SELE, BCL2, GPER1, CD8A, APOA1, IL10, TEK, KCNA5, PDGFRB, ERLIN2, IRS1, SDC1, TRPC6, PXDN, JUN, ANXA1, VWF, PTK2, NOX4, NOX1, LYN, PPARG, ITGB1,
NTRK1, MSN, ABCG1, CTSB, SERPINE1, GJA1, CXCR4, SCN5A, ERVW-1, NFKB1, PRNP, CTTN, HMGCR, FOLR3, ERLIN1, AGTR1, CD55, PLD2, HCLS1, C1D, BMPR2, PTGS2, VCL, CCND1, GSK3B,
FOLR2, CXCL12, TRPC3, PACSIN3, AGPAT2, PIEZO1, TGFBR2, TLN1, VPS72, ABCB1, CD34, SDCBP2, ADCY6, NOX5, RAB27B, CD37, RAB31, SNAP23, BSG, IZUMO1R, ERVFRD-1, ITPR1, NCF1, CDH2, ERV3-1,
KIT, DMD, PROCR, LEP, NOSTRIN, TLN2, CFL2, EHD1, SLC2A1, CD151, F3, ITPR3, PLG, ADCY5, EPN2, F11R, HMOX1, HCN4, NPC1, PRKG1, RNF7, MFGE8, PLEK2, CYCS, ACVRL1,
PLEK, IL2, SMAD3, ACE, ITSN1, GRK2, JPH2, CD47, F2R, LCK, PHB1, ADAM10, ARF1, KCTD11, RDX, STRN, NGF, EPN3, PLIN1, FLT1, FGF7, ACE2, KCNA3, TRIM72, NOSIP,
PLAU, WASL, KCNN3, LAMP2, XDH, ABL1, IL1A, OLR1, RHOQ, ADIPOQ, ANPEP, ITSN2, POPDC1, FASLG, FURIN, TLR2, CD53, ADRB1, ZDHHC5, ERLN, ADAM17, CD274, TRPC4, SPHK1, SMAD4,
FLNB, CTSS, IL4, EDNRB, SIRT1, PHB2, ILK, FGF17, ANXA6, FGF10, ENG, KCNJ2, CD40, RABIF, FGF5, NRP1, ANGPT1, LRP2, CREB1, FLNC, HGS, PTPRC, FGF18, SLTM, SPHK2,
THBS1, BACE1, FGF20, FGF6, FGF4, FGF16, PDE5A, FGF22, DAG1, BIRC5, NANOS2, SNCA, CCN2, FGF8, FGF3, TJP2, BAX, FGF9, MYOF, STIM1, MAPK1, DAB2, THY1, WAS, SMAD7,
THBD, MAP2K1, CD86, ABCG2, RNASE3, TSPAN8, BSCL2, APOB, SDC4, EHD4, AGFG1, ARHGAP35, NPPA, PRKCZ, SMURF2, CYBA, EDNRA, LOX, NOXA1, CCR5, PDIA3, MINDY4, RIPK2, SNAP91, NT5E,
STAM, ZDHHC21, CTNND1, GLB1, CSF2, LRP6, SELPLG, SLC9A1, SNAI1, ADRB3, PTPN11, CASP8, BDKRB2, HSPB1, PDGFRA, LGALS3, FGF13, IL17F, RAPGEF3, PROM1, RAPGEF4, TNFRSF1A, EPCAM, KCNMA1, LLGL1,
HSPB3, STX4, RAB5B, KLF2, FXYD1, HSPB2, AKAP5, SYCP2, SH3GL1, NPC1L1, VAMP3, PTPN1, VTA1, HSPA5, TAC1, UGCG, BCL2L1, DPP4, ITGB2, CALR, ITGAM, TIMP1, TBC1D2B, CD109, HBEGF,
CLDN7, CLDN1, SLC8A1, RALA, SLCO6A1, PTK2B, STAT1, PLAT, NCF2, COPS3, MYD88, IQGAP1, ROCK1, JAK2, EFNB2, NOXO1, VDAC1, DUOX1, AGO2, CFTR, FOS, ZFYVE9, BCAR1, LRRC8A, CTSL,
AP2B1, ANGPT2, BDNF, CCL5, CD80, SREBF1, VTN, PLAUR, COL18A1, FLT4, FNBP1, BECN1, KCNN4, STOML3, VAMP7, NPHS2, RAB8A, EPN1, S1PR1, GNA12, FOLH1, PPARA, RAB22A, WNT5A, NOTCH1,
GOLGA2, GCG, MMP1, ITGB3, FGFR1, MAPK14, MDM2, ORAI1, SNX9, MUC1, LIPE, PDE4A, MAPK8, NGFR, TRPV1, CASP1, NOX3, MMP3, HMOX2, ITGA5, PKM, AKAP1, FOXO1, CXCL10, DLL4,
EGR1, KCNH2, PLCG1, BLVRA, HNRNPA2B1, GDF2, EIF2AK3, RAB7A, LTF, TMPRSS2, CASP9, CTSD, CD209, L1CAM, EPHA2, SREBF2, AGER, TINAGL1, TLR3, SPARC, WNT3A, ARRDC1, NRAS, PDGFB, BMP2,
STX6, PGR, SORBS2, KCNK3, PGF, ACKR1, SHH, VEGFC, TRPC5, HSP90B1, FCGRT, ENTPD1, CRK, CD40LG, IL13, KCNJ8, SNTA1, ZDHHC7, STOML1, PKN1, CLDN3, SNAI2, EPHB4, LYVE1, TGFB2,
KLF4, ALDH7A1, PDCD6, VAMP2, IL18, MVP, PICALM, RAB34, TIMP2, ERBB3, DDAH1, CCR2, PDE4D, AXL, DHCR24, HSPG2, TLR9, ARF3, GNA13, RAB2A, CXXC1, IFNA1, RAP2B, RPS6KB1, VAV2,
LRP8, DSG2, PCNA, CYP27A1, KSR1, PLAA, PDZK1, KCNQ1, PLCD1, YME1L1, A2M, XPR1, NFKBIA, CXCL1, AKT2, ARG2, STARD13, PTGIS, ITGA4, PLCB1, ATP4A, HSPB6, CCL3, AKAP12, GFAP,
RAB10, TIMD4, TGFA, NFE2L2, GASK1A, IFNB1, CHMP4B, HMGB1, ATP12A, CD68, DICER1, GSN, EPB41, ANK2, JAKMIP3, TCHP, TAGLN, FOXO3, ZEB1, ACHE, PPIA, KIF20B, TNFSF10, ANO1, SOD1,
MAPK11, KLRK1, PANX1, RHOB, P2RY2, TLR7, ICAM2, IRS2, SPTLC1, CDPF1, ENO1, POPDC2, ATG5, AKAP6, SNX4, PLIN2, LMNA, MAPK12, SPTLC2, PPARGC1A, RUNX2, CDKN2A, KCNK2, SORBS1, VASP,
GPX3, SUCLG2, PCSK9, S100A10, SGMS2, BRAF, ITIH4, HCK, SYK, RAC2, STOML2, PDPN, NCF4, ITGA2B, TIMP3, ARHGDIA, NOTCH3, SYNJ1, ESAM, ANXA7, ACTN4, PARP1, LPL, RNF103-CHMP3, ERBB4,
S1PR2, TRAF6, TJP3, SRF, ITGAX, MPO, S1PR3, ITGAV, CD24, PSEN1, GJA5, NEDD4, DLG1, TGFBR3, SPTLC3, SYNJ2, PTPRB, GPX2, GPX8, PDE3A, TIE1, TIAM1, GC, GPX7, TRPM7,
BMP4, MARCKS, DAND5, SIRPA, RHOC, EPAS1, GPX6, FABP4, CLTA, B2M, GPX5, PRSS57, CUBN, APPL1, ZNRF1, OXT, PRDX2, OXTR, SOD3, FASN, SCIN, KEAP1, PDE3B, DKK1, CLEC4M,
PTS, MMP7, ATP1A4, KCNB1, CD46, LRP5, RHOG, AMFR, NUMB, ADTRP, TFPI, LEPROT, ICAM3, ATP1A3, S100A4, AP2M1, PODXL, MRC1, SOX2, FCHO1, CTBP1, CACNA1G, AQP5, FAM110A, SOCS3,
NHERF1, KCNJ11, CASR, CKB, GJA4, NUMBL, PLA2G4A, MAPK13, CSRP1, CSF1, IGFBP3, CDK4, PTAFR, CXADR, CKM, IGSF8, AQP2, NTRK2, GNPDA1, ABCC1, GOT2, MCAM, ANKFY1, CTLA4, CKMT2,
STX1A, VLDLR, CD19, SLC9A3, DUOX2, CLU, MAP1LC3B, TBC1D4, STAT5A, CHMP4C, OSBP, CKMT1B, CIDEC, CYP19A1, VPS4B, CSF3, TGFB3, ATM, KCND3, EPHA1, NEDD4L, CYP27B1, TNFSF11, C3, BCL2L11,
PNPLA2, TRPV5, GZMB, LOC124905743, RNF213, NR3C2, CACNA1S, MYH11, VAV1, SLC7A5, ZNF395, MAPK7, EPS15L1, TNFRSF10B, DDAH2, JAG1, SERPINA1, EPRS1, ITGAL, SLC3A2, TXNRD1, TRPM4, GLP1R, MELTF, GOLGB1,
MARVELD2, KCNMB1, LGALS9, PRKCB, STEAP3, POMC, SLC2A3, PDCD4, PIEZO2, GPT, CDKN1B, ADIPOR1, EPX, JAM3, PTRH2, POU5F1, TRDN, RAB13, NEU3, AGRN, FCGR3B, SOS1, NR1I2, H3-3B, CACNA1D,
CLCN3, XPNPEP2, CAPN2, CXCR2, TRIP10, DNM3, STAT5B, ADCY7, NES, PRKCD, H3-7, KCNJ5, H3C7, HPX, GRB7, H3C13, HSPA1B, HDAC9, FOXP3, DDX53, MAPT, YKT6, MYOCD, H3-5, H3-4,
TRPV2, SELL, AHR, TGOLN2, CDK2, DTD1, LGALS9C, RAB6A, IKBKB, BST2, NCAM1, RECK, POLDIP2, MMP13, ASGR1, EHBP1, NDP, FGF1, ARHGAP18, CLDN4, YAP1, SOD2, IRAK1, RACK1, SLC27A1,
KITLG, IL5, ITGA2, KCND2, ITGB4, SCAP, DNM1L, YBX1, LIMK1, PLIN3, CXCL11, RAB18, ZFYVE16, ATG12, POPDC3, CAMK2G, LYPLA1, NOS1AP, ADCY9, PPIG, DGAT2, ATG7, CCNL2, PPP3CA, CCL4,
OPRM1, ADD1, SPRED1, KCNE1, MAP3K5, EPHB1, IGF2, ADD3, CYP1A1, CGN, COL1A1, SYP, GNAO1, JAK1, ANK3, ADGRA2, AKAP7, CCL21, THBS2, WNT7A, IL3, ROCK2, SNX17, RAB21, MYOC,
RRAS, PLEC, SMAD6, UMOD, INPPL1, SLC16A3, SMAD9, CACNA1H, NME1, SORT1, NPHS1, BRCA1, DHCR7, EFNA2, ZDHHC17, CD28, DOCK4, CX3CL1, PIK3R1, PI3, P2RX4, CYP46A1, PAG1, SLC27A4, GLRX,
AKAP9, IGF2R, CDH13, CD48, SGMS1, PRDX1, GATA4, UBXN6, MMEL1, ACTN1, CHMP2A, FZD4, ETS1, MCL1, ATP7A, PRKD1, AXIN1, XIAP, GYPE, NAT8, COPB1, NECTIN1, ITGA3, ADAM12, AOC2

Gene set: Caveola
A membrane raft that forms small pit, depression, or invagination that communicates with the outside of a cell and extends inward, indenting the cytoplasm and the cell membrane. Examples include any of the minute pits or incuppings of the cell membrane formed during pinocytosis. Such caveolae may be pinched off to form free vesicles within the cytoplasm. (Gene Ontology, GO_0005901)
Link: http://amigo.geneontology.org/amigo/term/GO:0005901
